Organism: Homo sapiens
Source: miEAA, GO Annotations indirect mature

microRNAs (18):
- hsa-miR-4772-3p
- hsa-miR-4485-5p
- hsa-miR-5693
- hsa-miR-1976
- hsa-miR-6741-3p
- hsa-miR-4638-5p
- hsa-miR-1304-3p
- hsa-miR-1307-3p
- hsa-miR-6791-3p
- hsa-miR-498-5p
- hsa-miR-3193
- hsa-miR-1539
- hsa-miR-660-3p
- hsa-miR-891a-3p
- hsa-miR-6890-3p
- hsa-miR-6829-3p
- hsa-miR-1281
- hsa-miR-4284

microRNA set: glycine N-benzoyltransferase activity (GO:0047962)
